Organism: Homo sapiens
Source: PathWhiz, Enrichment Map gene sets

Genes (8):
GNAQ, GNB1, GNG2, HRH1, ITPR1, NFKB1, PLCB1, PRKCB

Pathway: Temelastine H1-Antihistamine Action
Identifier: PW063837
